Organism: Mus musculus
Source: miEAA, GO Annotations indirect mature

microRNAs (12):
mmu-miR-30b-5p, mmu-miR-433-3p, mmu-miR-654-3p, mmu-miR-30c-5p, mmu-miR-9-5p, mmu-miR-30e-5p, mmu-miR-3073a-3p, mmu-miR-124-3p, mmu-miR-384-5p, mmu-miR-30d-5p, mmu-miR-26a-5p, mmu-miR-30a-5p

microRNA set: plasma membrane lactate transport (GO:0035879)
